Organism: Homo sapiens
Source: GTRD 20.06 (part 1 of 7)
Method: at least one ChIP-seq meta-cluster of the factor in the promoter, -1000 to +100 bp from the transcription start site

Bound genes (19841):
A1BG, A1BG-AS1, A2M-AS1, AAAS, AACS, AADAT, AAGAB, AAK1, AAMDC, AAMP, AANAT, AAR2, AARD, AARS2, AARSD1, AASDH, AASDHPPT, AASS, AATBC, AATF, ABAT, ABCA1, ABCA11P, ABCA17P, ABCA2,
ABCA3, ABCA5, ABCA7, ABCA8, ABCB1, ABCB10, ABCB4, ABCB6, ABCB7, ABCB8, ABCB9, ABCC1, ABCC10, ABCC11, ABCC13, ABCC3, ABCC4, ABCC5, ABCC5-AS1, ABCC6, ABCC8, ABCC9, ABCD1, ABCD3, ABCD4,
ABCE1, ABCF1, ABCF2, ABCF3, ABCG1, ABCG2, ABCG4, ABHD1, ABHD10, ABHD11, ABHD12, ABHD12B, ABHD13, ABHD14A, ABHD14A-ACY1, ABHD14B, ABHD15, ABHD16A, ABHD17B, ABHD17C, ABHD18, ABHD3, ABHD4, ABHD5, ABHD6,
ABI1, ABI2, ABI3, ABITRAM, ABL1, ABL2, ABLIM1, ABLIM2, ABLIM3, ABO, ABR, ABRACL, ABRAXAS1, ABRAXAS2, ABT1, ABTB1, ABTB2, ABTB3, AC000035.1, AC000067.1, AC000403.1, AC001226.1, AC002094.4, AC002101.1, AC002310.2,
AC002310.4, AC002368.1, AC002401.1, AC002456.1, AC002470.1, AC003043.1, AC003101.2, AC003102.1, AC003688.2, AC003965.2, AC003982.1, AC003986.1, AC003986.3, AC004080.2, AC004156.1, AC004263.1, AC004466.2, AC004522.3, AC004528.1, AC004528.2, AC004637.1, AC004706.1, AC004771.3, AC004771.4, AC004803.1,
AC004817.2, AC004825.2, AC004839.2, AC004854.2, AC004882.2, AC004895.1, AC004908.2, AC005013.1, AC005082.1, AC005224.1, AC005225.2, AC005229.4, AC005256.1, AC005288.1, AC005324.5, AC005332.1, AC005332.4, AC005342.1, AC005379.1, AC005381.1, AC005391.1, AC005486.1, AC005523.1, AC005586.2, AC005597.1,
AC005606.2, AC005609.2, AC005614.1, AC005618.1, AC005618.3, AC005625.1, AC005696.1, AC005736.2, AC005746.2, AC005759.1, AC005779.1, AC005779.2, AC005785.1, AC005786.2, AC005920.1, AC005920.4, AC006026.3, AC006058.3, AC006115.1, AC006116.9, AC006148.1, AC006157.1, AC006213.2, AC006238.1, AC006262.3,
AC006357.1, AC006449.2, AC006449.6, AC006450.1, AC006450.2, AC006483.2, AC006487.2, AC006511.4, AC007029.1, AC007036.3, AC007250.1, AC007375.3, AC007405.2, AC007405.3, AC007406.1, AC007493.2, AC007563.2, AC007637.1, AC007656.2, AC007663.3, AC007663.4, AC007686.3, AC007780.1, AC007834.1, AC007881.3,
AC007923.4, AC007950.2, AC007993.2, AC007996.1, AC008060.2, AC008115.1, AC008115.3, AC008154.2, AC008403.3, AC008406.3, AC008438.2, AC008494.3, AC008525.2, AC008543.5, AC008567.2, AC008572.1, AC008608.2, AC008622.2, AC008667.3, AC008667.4, AC008686.1, AC008734.2, AC008735.1, AC008735.2, AC008736.2,
AC008738.1, AC008738.5, AC008750.5, AC008763.1, AC008764.6, AC008808.1, AC008875.1, AC008897.2, AC009041.1, AC009061.1, AC009065.1, AC009086.2, AC009097.2, AC009097.4, AC009118.2, AC009126.1, AC009127.1, AC009133.2, AC009133.4, AC009163.7, AC009309.1, AC009336.2, AC009403.2, AC009487.1, AC009487.3,
AC009495.3, AC009560.1, AC009570.1, AC009630.2, AC009720.1, AC009812.1, AC009831.1, AC009955.3, AC009961.1, AC010198.1, AC010205.1, AC010223.1, AC010271.2, AC010319.3, AC010319.5, AC010320.1, AC010336.1, AC010336.3, AC010387.1, AC010487.3, AC010504.1, AC010547.2, AC010632.1, AC010634.1, AC010654.1,
AC010729.2, AC010735.2, AC010761.2, AC010761.6, AC010776.2, AC010907.1, AC010913.1, AC010969.1, AC010980.1, AC010997.2, AC010997.3, AC010997.5, AC011445.1, AC011445.2, AC011450.1, AC011455.1, AC011461.1, AC011466.1, AC011468.5, AC011474.2, AC011484.1, AC011491.3, AC011498.1, AC011500.3, AC011509.2,
AC011510.1, AC011516.1, AC011518.1, AC011603.3, AC011700.1, AC011747.2, AC011815.1, AC011815.2, AC011899.3, AC012065.3, AC012150.1, AC012306.2, AC012313.7, AC012313.9, AC012358.3, AC012368.1, AC012485.1, AC012508.1, AC012508.2, AC012531.1, AC012572.1, AC012574.1, AC012615.1, AC012615.2, AC012676.3,
AC013356.3, AC013394.1, AC013472.3, AC013565.3, AC013726.1, AC013731.1, AC015712.1, AC015726.2, AC015795.1, AC015802.1, AC015802.4, AC015813.4, AC015819.2, AC015849.2, AC015871.4, AC015912.3, AC015917.2, AC016027.1, AC016257.1, AC016405.2, AC016735.1, AC016737.2, AC016738.1, AC016773.1, AC016831.1,
AC016876.3, AC016877.3, AC017083.1, AC017100.1, AC017104.1, AC018358.1, AC018445.1, AC018553.1, AC018553.2, AC018653.1, AC018653.3, AC018680.1, AC018685.2, AC018695.6, AC018730.1, AC018761.2, AC018926.2, AC019131.1, AC019254.1, AC019254.2, AC019257.2, AC020558.1, AC020558.2, AC020659.2, AC020765.2,
AC020910.5, AC020922.4, AC020928.2, AC020934.2, AC020978.4, AC021016.3, AC021087.4, AC021188.1, AC021491.1, AC021534.1, AC021549.1, AC021594.2, AC022007.1, AC022098.2, AC022098.4, AC022113.1, AC022144.1, AC022146.2, AC022154.1, AC022182.1, AC022364.1, AC022509.3, AC022509.4, AC022613.2, AC022784.3,
AC022916.1, AC023389.1, AC023509.3, AC023790.2, AC024267.6, AC024575.1, AC024651.2, AC025031.4, AC025048.1, AC025183.3, AC025259.1, AC025262.1, AC025287.2, AC025442.1, AC025580.3, AC025754.1, AC025766.1, AC025810.1, AC025947.1, AC026191.1, AC026202.2, AC026202.3, AC026458.2, AC026471.1, AC026471.5,
AC026495.1, AC026583.1, AC026691.1, AC026770.1, AC026803.2, AC026950.2, AC027031.2, AC027088.1, AC027243.1, AC027243.2, AC027290.1, AC027307.1, AC027373.1, AC027449.1, AC027601.3, AC027644.3, AC027682.2, AC027682.3, AC027682.6, AC034102.3, AC034102.6, AC034114.2, AC034206.1, AC040914.1, AC040934.1,
AC040977.1, AC044849.1, AC044873.1, AC048341.2, AC051619.7, AC051619.8, AC051649.1, AC053503.5, AC053513.2, AC055717.2, AC055811.3, AC061961.1, AC064801.1, AC064807.3, AC064836.3, AC067750.1, AC067751.1, AC067930.1, AC068134.2, AC068205.1, AC068205.2, AC068385.1, AC068389.2, AC068418.1, AC068473.5,
AC068580.1, AC068724.1, AC068790.4, AC068790.6, AC068831.6, AC068987.2, AC069148.1, AC069185.1, AC069213.1, AC069366.2, AC073046.1, AC073050.1, AC073176.1, AC073263.1, AC073263.2, AC073314.1, AC073389.1, AC073508.3, AC073842.2, AC073896.4, AC073957.1, AC074032.1, AC074044.1, AC074050.2, AC074099.1,
AC074135.1, AC074135.2, AC074138.1, AC074194.1, AC074212.1, AC078802.1, AC078846.1, AC078852.1, AC078852.2, AC078909.1, AC078909.2, AC078929.1, AC079031.1, AC079174.1, AC079305.1, AC079305.3, AC079313.2, AC079336.1, AC079447.1, AC079610.1, AC079790.1, AC079834.2, AC079949.1, AC079949.2, AC080013.5,
AC080188.1, AC083843.2, AC083880.1, AC084018.2, AC084082.1, AC084125.1, AC084125.3, AC084809.1, AC084864.1, AC087164.1, AC087235.2, AC087239.1, AC087276.2, AC087280.2, AC087289.2, AC087289.5, AC087623.2, AC087752.3, AC090115.1, AC090164.2, AC090206.1, AC090360.1, AC090527.3, AC090607.5, AC090617.1,
AC090630.1, AC090826.2, AC090844.2, AC090912.1, AC090922.1, AC090970.2, AC091045.1, AC091133.3, AC091212.1, AC091271.1, AC091564.2, AC091564.6, AC091588.1, AC091965.1, AC092117.1, AC092119.3, AC092120.1, AC092143.2, AC092171.4, AC092265.1, AC092295.1, AC092468.1, AC092535.4, AC092634.4, AC092667.1,
AC092675.2, AC092720.1, AC092807.3, AC092811.1, AC092944.1, AC093010.2, AC093152.1, AC093249.2, AC093459.1, AC093503.1, AC093512.1, AC093620.1, AC093677.2, AC093702.1, AC093821.1, AC093879.2, AC093904.1, AC096536.2, AC096649.1, AC096920.1, AC097358.2, AC097372.2, AC097381.3, AC097639.1, AC097724.1,
AC098614.1, AC098828.2, AC098850.2, AC098934.4, AC099063.1, AC099343.2, AC099508.1, AC099524.1, AC099684.3, AC099811.5, AC100778.2, AC100778.3, AC100791.2, AC100793.2, AC100803.3, AC100835.1, AC103702.1, AC103724.3, AC103876.1, AC103952.1, AC104002.3, AC104123.1, AC104187.1, AC104472.1, AC104521.1,
AC104564.2, AC104564.3, AC104564.4, AC104662.2, AC104794.2, AC104985.1, AC105137.2, AC105219.2, AC105935.1, AC106028.2, AC106052.1, AC106738.1, AC106739.1, AC106789.1, AC106795.3, AC106799.1, AC106820.3, AC106820.4, AC106886.3, AC107294.3, AC107373.2, AC108002.1, AC108025.1, AC108134.2, AC108134.3,
AC108142.1, AC108488.1, AC108868.2, AC109322.1, AC109460.1, AC109462.2, AC109462.3, AC110285.5, AC110285.6, AC110769.2, AC112176.1, AC112219.2, AC112220.2, AC112236.2, AC112907.1, AC112907.3, AC113133.1, AC113146.1, AC113189.1, AC113194.1, AC113398.2, AC114271.1, AC114488.3, AC114730.1, AC114803.1,
AC114956.1, AC114956.3, AC115099.1, AC116021.1, AC116025.2, AC116036.2, AC116351.2, AC116366.1, AC117394.2, AC117945.1, AC118553.1, AC118658.1, AC118755.2, AC119396.1, AC119427.1, AC120024.1, AC120114.2, AC120498.2, AC120498.9, AC121338.2, AC121757.1, AC121761.2, AC123786.1, AC124067.1, AC124283.1,
AC125494.1, AC126177.3, AC126696.1, AC126763.1, AC126773.6, AC127002.2, AC127521.1, AC128687.2, AC128709.1, AC128709.3, AC130343.2, AC131235.3, AC132872.1, AC132872.2, AC133106.1, AC133539.1, AC133550.3, AC133552.5, AC133634.1, AC134043.2, AC134312.1, AC134349.1, AC134682.1, AC134772.1, AC135048.2,
AC135048.3, AC135050.5, AC135178.4, AC135782.2, AC135782.3, AC136475.3, AC136475.5, AC136475.7, AC136698.1, AC137590.2, AC137630.3, AC138207.4, AC138466.1, AC138811.1, AC138904.3, AC138932.2, AC138932.5, AC139149.1, AC139493.2, AC139530.1, AC140725.1, AC142472.1, AC144831.1, AC144836.1, AC145124.1,
AC145207.2, AC145207.7, AC145285.3, AC147067.1, AC147067.2, AC211433.2, AC211476.2, AC231533.1, AC233280.1, AC233702.9, AC233976.1, AC233992.1, AC233992.3, AC239800.2, AC242426.2, AC242426.3, AC243547.2, AC243571.2, AC243585.2, AC243773.1, AC243829.1, AC243830.2, AC243965.2, AC244453.2, AC245014.1,
AC245014.3, AC245041.2, AC245052.1, AC245140.2, AC245884.1, AC246680.1, AC254629.1, AC254633.1, ACAA1, ACAA2, ACACA, ACACB, ACAD10, ACAD11, ACAD8, ACAD9, ACADL, ACADM, ACADS, ACADSB, ACADVL, ACAN, ACAP1, ACAP2, ACAP3,
ACAT1, ACAT2, ACBD3, ACBD4, ACBD5, ACBD7, ACCS, ACD, ACE, ACER1, ACER2, ACER3, ACHE, ACIN1, ACKR2, ACKR3, ACKR5, ACLY, ACO1, ACO2, ACOT1, ACOT11, ACOT12, ACOT13, ACOT7,
ACOT8, ACOT9, ACOX1, ACOX2, ACOX3, ACOXL, ACP1, ACP2, ACP5, ACP6, ACP7, ACRBP, ACSBG1, ACSF2, ACSF3, ACSL1, ACSL3, ACSL4, ACSL6, ACSS1, ACSS2, ACSS3, ACTA1, ACTA2, ACTB,
ACTBP14, ACTG1, ACTG1P14, ACTG1P25, ACTL6A, ACTL6B, ACTL9, ACTMAP, ACTN1, ACTN1-DT, ACTN2, ACTN3, ACTN4, ACTR10, ACTR1A, ACTR1B, ACTR2, ACTR3, ACTR3C, ACTR5, ACTR6, ACTR8, ACVR1, ACVR1B, ACVR1C,
ACVR2A, ACVR2B, ACVR2B-AS1, ACVRL1, ACY1, ACY3, ACYP1, ACYP2, AD000671.3, ADA, ADAM10, ADAM11, ADAM12, ADAM15, ADAM17, ADAM19, ADAM22, ADAM23, ADAM29, ADAM32, ADAM33, ADAM8, ADAM9, ADAMTS1, ADAMTS10,
ADAMTS12, ADAMTS13, ADAMTS14, ADAMTS15, ADAMTS16, ADAMTS16-DT, ADAMTS17, ADAMTS18, ADAMTS19, ADAMTS2, ADAMTS20, ADAMTS3, ADAMTS5, ADAMTS6, ADAMTS7, ADAMTS7P1, ADAMTS7P4, ADAMTS9, ADAMTS9-AS2, ADAMTSL1, ADAMTSL2, ADAMTSL3, ADAMTSL4, ADAMTSL5, ADAP1,
ADAP2, ADAR, ADARB1, ADARB2, ADARB2-AS1, ADAT1, ADAT2, ADAT3, ADCK1, ADCK2, ADCY1, ADCY10P1, ADCY2, ADCY3, ADCY4, ADCY5, ADCY6, ADCY6-DT, ADCY7, ADCY9, ADCYAP1, ADCYAP1R1, ADD1, ADD2, ADD3,
ADD3-AS1, ADGB, ADGB-DT, ADGRA1, ADGRA2, ADGRA3, ADGRA3P1, ADGRB1, ADGRB2, ADGRB3, ADGRD1, ADGRD2, ADGRE2, ADGRE3, ADGRE5, ADGRF1, ADGRF3, ADGRF5P1, ADGRG1, ADGRG2, ADGRG3, ADGRG6, ADGRL1, ADGRL1-AS1, ADGRL2,
ADGRL3, ADGRL4, ADGRV1, ADH1B, ADH5, ADHFE1, ADI1, ADIPOR1, ADIPOR2, ADISSP, ADK, ADM, ADM2, ADNP, ADNP-AS1, ADNP2, ADO, ADORA1, ADORA2A, ADORA2A-AS1, ADORA2B, ADPGK, ADPGK-AS1, ADPRH, ADPRHL1,
ADPRM, ADPRS, ADRA1B, ADRA1D, ADRA2A, ADRA2B, ADRA2C, ADRB1, ADRM1, ADSL, ADSS1, ADSS2, AEBP1, AEBP2, AEN, AF038458.2, AF067845.5, AF106564.1, AF111167.1, AF111169.1, AF129075.2, AF129408.1, AF131216.4, AF186192.3, AF213884.3,
AFAP1L1, AFAP1L2, AFDN, AFF1, AFF2, AFF3, AFF4, AFF4-DT, AFG1L, AFG2A, AFG2B, AFG3L1P, AFG3L2, AFMID, AFP, AFTPH, AGA, AGA-DT, AGAP1, AGAP2, AGAP3, AGBL2, AGBL3, AGBL4, AGBL5,
AGBL5-AS1, AGFG1, AGFG2, AGK, AGK-DT, AGL, AGMAT, AGO1, AGO2, AGO3, AGO4, AGPAT1, AGPAT2, AGPAT3, AGPAT4, AGPAT5, AGPS, AGPS-DT, AGRN, AGTPBP1, AGTR1, AGTRAP, AHCTF1, AHCY, AHCYL1,
AHCYL2, AHDC1, AHI1, AHI1-DT, AHNAK, AHNAK2, AHR, AHRR, AHSA1, AHSA2P, AIDA, AIF1L, AIFM1, AIFM2, AIFM3, AIG1, AIMP1, AIMP2, AIP, AIRE, AIRIM, AJ003147.2, AJ239328.1, AJAP1, AJM1,
AJUBA, AK1, AK2, AK3, AK4, AK5, AK6, AK7, AK8, AK9, AKAIN1, AKAP1, AKAP1-DT, AKAP10, AKAP11, AKAP12, AKAP13, AKAP17A, AKAP19, AKAP2, AKAP3, AKAP5, AKAP7, AKAP8, AKAP8L,
AKAP9, AKIP1, AKIRIN1, AKIRIN2, AKNA, AKR1A1, AKR1B1, AKR1D1, AKR1E2, AKR7A2, AKR7L, AKT1, AKT1S1, AKT2, AKT3, AKTIP, AL008635.1, AL008718.2, AL020996.1, AL020997.2, AL021878.2, AL021920.1, AL022157.1, AL022313.2, AL022313.4,
AL022322.1, AL022328.3, AL023803.3, AL023806.1, AL023881.1, AL031186.1, AL031432.3, AL031587.4, AL031665.2, AL031710.2, AL031714.1, AL031848.1, AL031848.2, AL031985.3, AL033528.2, AL034428.1, AL034548.1, AL035404.2, AL035420.3, AL035425.2, AL035701.1, AL049569.1, AL049597.2, AL049612.1, AL049780.2,
AL049796.1, AL049840.4, AL049870.3, AL049874.3, AL050403.2, AL080276.2, AL096828.1, AL109614.1, AL109811.4, AL109945.1, AL109976.1, AL117335.1, AL117348.1, AL117379.1, AL118522.1, AL118558.3, AL121578.3, AL121672.3, AL121761.1, AL121790.2, AL121820.2, AL121829.2, AL121906.1, AL121985.1, AL121987.1,
AL121992.2, AL132642.1, AL132711.1, AL132712.1, AL132765.2, AL132857.1, AL133343.1, AL133346.1, AL133387.1, AL133396.2, AL133410.2, AL133551.1, AL135905.1, AL135960.1, AL136131.3, AL136141.1, AL136172.1, AL136181.1, AL136301.1, AL136307.1, AL136309.4, AL136982.7, AL137009.1, AL137026.1, AL137060.3,
AL137798.1, AL137802.2, AL137856.1, AL138762.1, AL138767.1, AL138831.1, AL138831.2, AL138885.2, AL138895.1, AL138916.1, AL138966.2, AL138995.1, AL139035.1, AL139099.4, AL139130.1, AL139142.1, AL139246.1, AL139246.4, AL139246.5, AL139286.2, AL139288.1, AL139384.2, AL139412.1, AL139420.2, AL139424.1,
AL139807.1, AL157400.5, AL157414.1, AL157813.1, AL157888.1, AL157904.1, AL158055.1, AL158151.3, AL158152.2, AL158211.2, AL158211.3, AL158835.2, AL160291.1, AL160313.1, AL160411.1, AL161638.1, AL161645.1, AL161668.1, AL161669.1, AL161669.3, AL161729.1, AL161729.2, AL161756.1, AL161772.1, AL161785.3,
AL161937.1, AL162171.1, AL162231.2, AL162258.2, AL162274.1, AL162311.3, AL162386.2, AL162412.1, AL162497.1, AL162595.2, AL162713.1, AL353608.1, AL353708.1, AL353708.3, AL353732.1, AL353771.1, AL353801.3, AL353803.4, AL354707.1, AL354811.1, AL354861.3, AL354892.1, AL354919.2, AL355001.2, AL355075.4,
AL355472.2, AL355482.1, AL355482.2, AL355490.2, AL355803.1, AL355870.1, AL355994.3, AL356441.1, AL356488.2, AL356740.2, AL356740.3, AL356859.1, AL357033.1, AL357033.3, AL357054.4, AL357078.1, AL357314.1, AL357673.2, AL358472.4, AL358473.1, AL358613.2, AL358790.1, AL358933.1, AL359182.1, AL359232.1,
AL359258.2, AL359317.1, AL359397.1, AL359710.1, AL359711.2, AL359764.1, AL359878.1, AL359915.1, AL360012.1, AL360182.2, AL365295.1, AL365436.2, AL390066.1, AL390294.1, AL390719.2, AL390816.2, AL390860.1, AL390866.1, AL391069.3, AL391262.1, AL392046.1, AL392172.1, AL442128.2, AL445237.1, AL445288.1,
AL445471.2, AL445490.1, AL445645.1, AL445685.1, AL449266.1, AL449423.1, AL450344.3, AL450992.1, AL451007.2, AL451085.1, AL499627.1, AL499627.2, AL500522.1, AL512288.1, AL512380.2, AL512598.1, AL512604.3, AL512625.2, AL513211.1, AL513314.1, AL513320.1, AL513327.1, AL583722.1, AL583722.2, AL583810.2,
AL589739.1, AL589843.1, AL590666.3, AL590714.1, AL590787.1, AL590822.1, AL591222.1, AL591643.1, AL591845.1, AL592071.1, AL592146.1, AL592166.1, AL592295.4, AL592424.1, AL592494.2, AL596087.3, AL596094.1, AL596244.1, AL596442.2, AL606970.2, AL627171.1, AL645608.1, AL645608.2, AL645608.4, AL645608.5,
AL645608.7, AL645608.8, AL645924.1, AL645939.4, AL645941.1, AL645941.3, AL662844.4, AL663074.1, AL669970.2, AL691403.2, AL691432.2, AL731577.2, AL732292.2, AL732314.6, AL928654.2, ALAD, ALAS1, ALB, ALCAM, ALDH16A1, ALDH18A1, ALDH1A2, ALDH1A3, ALDH1A3-AS1, ALDH1B1,
ALDH1L1, ALDH1L1-AS2, ALDH1L2, ALDH2, ALDH3A1, ALDH3A2, ALDH3B1, ALDH4A1, ALDH5A1, ALDH6A1, ALDH7A1, ALDH7A1P1, ALDH9A1, ALDOA, ALDOC, ALG1, ALG10, ALG10B, ALG11, ALG12, ALG13, ALG14, ALG1L10P, ALG1L2, ALG1L9P,
ALG2, ALG3, ALG5, ALG6, ALG8, ALG9, ALK, ALKAL1, ALKAL2, ALKBH1, ALKBH2, ALKBH3, ALKBH4, ALKBH5, ALKBH6, ALKBH7, ALKBH8, ALLC, ALMS1, ALOX12, ALOX12B, ALOX15, ALOX5, ALOXE3, ALPK1,
ALPL, ALS2, ALS2CL, ALX1, ALX4, ALYREF, AMACR, AMBRA1, AMD1, AMDHD1, AMDHD2, AMER1, AMER3, AMFR, AMIGO1, AMIGO2, AMIGO3, AMMECR1, AMMECR1L, AMN, AMN1, AMN1-AS1, AMOT, AMOTL1, AMOTL2,
AMPD2, AMPD3, AMPH, AMT, AMZ1, AMZ2, AMZ2P1, ANAPC1, ANAPC10, ANAPC11, ANAPC13, ANAPC15, ANAPC16, ANAPC2, ANAPC4, ANAPC5, ANAPC7, ANG, ANGEL1, ANGEL2, ANGPTL2, ANGPTL4, ANGPTL6, ANK1, ANK2,
ANK3, ANKAR, ANKDD1A, ANKDD1B, ANKEF1, ANKFY1, ANKH, ANKHD1, ANKHD1-DT, ANKHD1-EIF4EBP3, ANKIB1, ANKK1, ANKLE1, ANKLE2, ANKMY1, ANKMY2, ANKRA2, ANKRD10, ANKRD11, ANKRD11-AS2, ANKRD12, ANKRD13A, ANKRD13B, ANKRD13C, ANKRD13C-DT,
ANKRD13D, ANKRD16, ANKRD17, ANKRD17-DT, ANKRD18B, ANKRD19P, ANKRD20A11P, ANKRD20A18P, ANKRD20A3P, ANKRD20A5P, ANKRD20A8P, ANKRD23, ANKRD24, ANKRD26, ANKRD26P3, ANKRD27, ANKRD28, ANKRD29, ANKRD31, ANKRD33B, ANKRD33BP1, ANKRD34A, ANKRD34B, ANKRD34C-AS1, ANKRD35,
ANKRD36, ANKRD36B, ANKRD36BP2, ANKRD36C, ANKRD37, ANKRD39, ANKRD40, ANKRD42, ANKRD42-DT, ANKRD44, ANKRD46, ANKRD49, ANKRD50, ANKRD52, ANKRD53, ANKRD54, ANKRD55-AS1, ANKRD6, ANKRD60, ANKRD62, ANKRD63, ANKRD65, ANKRD7, ANKRD9, ANKS1A,
ANKS1B, ANKS3, ANKS6, ANKZF1, ANLN, ANO1, ANO10, ANO2, ANO3, ANO4, ANO6, ANO7, ANO8, ANO9, ANOS1, ANP32A, ANP32B, ANP32E, ANPEP, ANTKMT, ANTXR1, ANTXR2, ANTXRL, ANXA11, ANXA2,
ANXA2R, ANXA2R-AS1, ANXA3, ANXA4, ANXA5, ANXA6, ANXA7, ANXA8L1, AOPEP, AP000282.1, AP000317.1, AP000345.2, AP000347.2, AP000350.5, AP000547.3, AP000640.1, AP000692.2, AP000721.2, AP000769.2, AP000777.1, AP000781.1, AP000842.1, AP000879.2, AP000892.1, AP000894.3,
AP000894.4, AP000911.1, AP000936.1, AP001046.1, AP001062.2, AP001107.2, AP001107.3, AP001107.5, AP001160.2, AP001160.3, AP001172.1, AP001178.1, AP001189.3, AP001267.1, AP001267.2, AP001269.4, AP001363.2, AP001412.1, AP001432.1, AP001437.1, AP001453.1, AP001496.1, AP001496.2, AP001610.3, AP001619.1,
AP001922.6, AP001972.4, AP002433.1, AP002478.2, AP002770.1, AP003068.1, AP003068.3, AP003119.3, AP003306.2, AP003354.2, AP003396.3, AP003419.2, AP003419.3, AP003500.1, AP003555.2, AP003559.1, AP003680.1, AP004609.3, AP005131.2, AP005264.1, AP005264.3, AP005329.3, AP005432.2, AP005901.2, AP006287.2,
AP006333.1, AP006333.2, AP006547.1, AP006621.1, AP006621.4, AP007216.1, AP1AR, AP1B1, AP1G1, AP1G2, AP1M1, AP1S1, AP1S2, AP1S3, AP2A1, AP2A2, AP2B1, AP2S1, AP3B1, AP3B2, AP3D1, AP3M1, AP3M2, AP3S1, AP3S2,
AP4B1, AP4E1, AP4M1, AP4S1, AP5B1, AP5M1, AP5S1, AP5Z1, APAF1, APBA1, APBA2, APBA3, APBB1, APBB1IP, APBB2, APBB3, APC, APC2, APCDD1, APCDD1L, APCDD1L-DT, APEH, APEX1, APEX2, APH1A,
APH1B, API5, APIP, APLF, APLN, APLP1, APLP2, APMAP, APOB, APOBEC3B, APOBEC3C, APOBEC3D, APOBEC3F, APOBEC3G, APOBEC3H, APOBR, APOC1, APOE, APOL3, APOL6, APOLD1, APOLTP, APOM, APOO, APOOL,
APP, APP-DT, APPBP2, APPL1, APPL2, APRT, APTR, APTX, AQP1, AQP11, AQP3, AQP4, AQP4-AS1, AQP5, AQP6, AQR, AR, ARAP1, ARAP2, ARAP2-AS1, ARAP3, ARB2A, ARC, AREG, AREL1,
ARF1, ARF3, ARF4, ARF5, ARF6, ARFGAP1, ARFGAP2, ARFGAP3, ARFGEF1, ARFGEF1-DT, ARFGEF2, ARFGEF3, ARFIP1, ARFIP2, ARFRP1, ARG2, ARGLU1, ARHGAP1, ARHGAP10, ARHGAP11A, ARHGAP11B-DT, ARHGAP12, ARHGAP17, ARHGAP20, ARHGAP21,
ARHGAP22, ARHGAP23, ARHGAP24, ARHGAP25, ARHGAP26, ARHGAP27, ARHGAP27P1-BPTFP1-KPNA2P3, ARHGAP28, ARHGAP29, ARHGAP29-AS1, ARHGAP30, ARHGAP31, ARHGAP31-AS1, ARHGAP32, ARHGAP33, ARHGAP39, ARHGAP4, ARHGAP40, ARHGAP42, ARHGAP44, ARHGAP44-AS1, ARHGAP45, ARHGAP5, ARHGAP6, ARHGAP8,
ARHGAP9, ARHGDIA, ARHGDIB, ARHGDIG, ARHGEF1, ARHGEF10, ARHGEF10L, ARHGEF11, ARHGEF12, ARHGEF15, ARHGEF16, ARHGEF17, ARHGEF17-AS1, ARHGEF18, ARHGEF19, ARHGEF19-AS1, ARHGEF2, ARHGEF2-AS2, ARHGEF25, ARHGEF26, ARHGEF26-AS1, ARHGEF28, ARHGEF3, ARHGEF33, ARHGEF37,
ARHGEF39, ARHGEF4, ARHGEF4-AS1, ARHGEF40, ARHGEF6, ARHGEF7, ARHGEF7-AS2, ARHGEF9, ARID1A, ARID1B, ARID2, ARID3A, ARID3B, ARID3C, ARID4A, ARID4B, ARID5A, ARID5B, ARIH1, ARIH2, ARIH2OS, ARK2C, ARK2N, ARL1, ARL10,
ARL13B, ARL14EP, ARL15, ARL16, ARL2, ARL2-SNX15, ARL2BP, ARL3, ARL4A, ARL4C, ARL5A, ARL5AP3, ARL6, ARL6IP1, ARL6IP4, ARL6IP5, ARL6IP6, ARL8A, ARL8B, ARMC10, ARMC2, ARMC3, ARMC5, ARMC6, ARMC7,
ARMC8, ARMC9, ARMCX1, ARMCX2, ARMCX3, ARMCX4, ARMCX5, ARMCX5-GPRASP2, ARMCX6, ARMH1, ARMH4, ARNT, ARNT2, ARNT2-AS3, ARNT2-DT, ARPC1A, ARPC1B, ARPC2, ARPC3, ARPC4, ARPC4-TTLL3, ARPC5, ARPC5L, ARPIN, ARPIN-AP3S2,
ARPP19, ARPP21, ARRB1, ARRB2, ARRDC1, ARRDC1-AS1, ARRDC2, ARRDC3, ARRDC3-AS1, ARSA, ARSD, ARSG, ARSI, ARSJ, ARSK, ART5, ARTN, ARV1, ARVCF, ARX, AS3MT, ASAH1, ASAH2B, ASAP1, ASAP2,
ASAP3, ASB1, ASB13, ASB16-AS1, ASB2, ASB6, ASB7, ASB8, ASCC1, ASCC2, ASCC3, ASCL1, ASCL2, ASCL4, ASF1A, ASF1B, ASGR1, ASH1L, ASH2L, ASIC1, ASIC2, ASIC3, ASIC4, ASL, ASNS,
ASNSD1, ASPDH, ASPG, ASPH, ASPHD1, ASPHD2, ASPNAT, ASPSCR1, ASRGL1, ASS1, ASTE1, ASTILCS, ASTL, ASTN1, ASTN2, ASXL1, ASXL2, ASXL3, ATAD1, ATAD2, ATAD2B, ATAD3A, ATAD3B, ATAD3C, ATAT1,
ATE1, ATF1, ATF2, ATF3, ATF4, ATF5, ATF6, ATF6-DT, ATF6B, ATF7, ATF7-NPFF, ATF7IP, ATF7IP2, ATG10, ATG101, ATG12, ATG13, ATG16L1, ATG16L2, ATG2B, ATG3, ATG4A, ATG4B, ATG4C, ATG4D,
ATG5, ATG7, ATG9A, ATG9B, ATIC, ATL1, ATL2, ATL3, ATM, ATMIN, ATN1, ATOH1, ATOH8, ATOSA, ATOSB, ATOX1, ATP10A, ATP10D, ATP11A, ATP11B, ATP11C, ATP12A, ATP13A1, ATP13A2, ATP13A3,
ATP13A4, ATP1A1, ATP1A1-AS1, ATP1A3, ATP1B1, ATP1B2, ATP1B3, ATP23, ATP2A1, ATP2A1-AS1, ATP2A2, ATP2A3, ATP2B1, ATP2B1-AS1, ATP2B2, ATP2B3, ATP2C1, ATP2C2, ATP4A, ATP5F1A, ATP5F1B, ATP5F1C, ATP5F1D, ATP5F1E, ATP5IF1,
ATP5MC1, ATP5MC2, ATP5MC3, ATP5ME, ATP5MF, ATP5MF-PTCD1, ATP5MG, ATP5MJ, ATP5MK, ATP5PB, ATP5PD, ATP5PF, ATP5PO, ATP6AP1, ATP6AP1-DT, ATP6AP2, ATP6V0A1, ATP6V0A2, ATP6V0B, ATP6V0C, ATP6V0CP3, ATP6V0D1, ATP6V0D1-DT, ATP6V0E2, ATP6V0E2-AS1,
ATP6V1A, ATP6V1B1, ATP6V1B1-AS1, ATP6V1B2, ATP6V1C1, ATP6V1C2, ATP6V1D, ATP6V1E1, ATP6V1E2, ATP6V1F, ATP6V1G1, ATP6V1G2, ATP6V1G2-DDX39B, ATP6V1H, ATP7A, ATP7B, ATP8A1, ATP8A2, ATP8B1, ATP8B1-AS1, ATP8B2, ATP8B3, ATP8B4, ATP8B5P, ATP9A,
ATP9B, ATPAF1, ATPAF2, ATPSCKMT, ATR, ATRAID, ATRN, ATRNL1, ATRX, ATXN1, ATXN10, ATXN1L, ATXN2, ATXN2-AS, ATXN2L, ATXN3, ATXN7, ATXN7L1, ATXN7L2, ATXN7L3, ATXN7L3-AS1, ATXN7L3B, ATXN8OS, AUNIP, AUP1,
AURKA, AURKAIP1, AURKB, AUTS2, AVEN, AVL9, AVP, AVPI1, AVPR1A, AVPR1B, AVPR1B-DT, AXDND1, AXIN1, AXIN2, AXL, AZGP1P2, AZI2, AZIN1, AZIN2, AZU1, B2M, B3GALNT1, B3GALNT2, B3GALT4, B3GALT5,
B3GALT5-AS1, B3GALT6, B3GALT9, B3GAT1, B3GAT1-DT, B3GAT2, B3GAT3, B3GLCT, B3GNT2, B3GNT3, B3GNT4, B3GNT5, B3GNT7, B3GNT8, B3GNT9, B4GALNT1, B4GALNT2, B4GALNT3, B4GALNT4, B4GALT1, B4GALT1-AS1, B4GALT2, B4GALT3, B4GALT4, B4GALT5,
B4GALT6, B4GALT7, B4GAT1, B4GAT1-DT, B9D1, B9D2, BAALC, BABAM1, BABAM2, BACC1, BACE1, BACE2, BACH2, BAD, BAG1, BAG3, BAG4, BAG5, BAG6, BAHCC1, BAHD1, BAIAP2, BAIAP2-DT, BAIAP2L1, BAIAP2L2,
BAIAP3, BAK1, BAMBI, BANF1, BANK1, BANP, BAP1, BARD1, BARHL1, BARHL2, BARX1, BARX1-DT, BARX2, BASP1, BASP1-AS1, BATF, BATF2, BATF3, BAX, BAZ1A, BAZ1A-AS1, BAZ1B, BAZ2A, BAZ2B, BBC3,
BBIP1, BBLN, BBOF1, BBS1, BBS10, BBS12, BBS2, BBS4, BBS5, BBS7, BBS7-DT, BBS9, BBX, BCAM, BCAN, BCAP29, BCAP31, BCAR1, BCAR3, BCAS3, BCAS4, BCAT1, BCAT2, BCCIP, BCDIN3D,
BCDIN3D-AS1, BCKDHA, BCKDHB, BCKDK, BCL11A, BCL11B, BCL2, BCL2L1, BCL2L11, BCL2L12, BCL2L13, BCL2L2, BCL2L2-PABPN1, BCL3, BCL6, BCL6B, BCL7A, BCL7B, BCL7C, BCL9, BCL9L, BCLAF1, BCOR, BCORL1, BCR,
BCRP2, BCRP8, BCS1L, BDH1, BDNF, BDNF-AS, BDP1, BEAN1, BEAN1-AS1, BECN1, BEGAIN, BEND3, BEND3P2, BEND4, BEND5, BEND6, BEND7, BEST1, BEST2, BEST3, BET1, BET1L, BEX2, BEX3, BEX5,
BFAR, BFSP1, BFSP2, BGLAP, BHLHA15, BHLHA9, BHLHE22-AS1, BHLHE23, BHLHE40, BHLHE40-AS1, BHLHE41, BHMT2, BICC1, BICD1, BICD1-AS1, BICD2, BICDL1, BICDL2, BICRA, BICRA-AS2, BICRAL, BID, BIK, BIN1, BIN2,
BIN3, BIRC2, BIRC3, BIRC5, BIRC6, BIRC7, BIVM, BKGD, BLACE, BLCAP, BLM, BLMH, BLOC1S1, BLOC1S2, BLOC1S3, BLOC1S6, BLTP1, BLTP2, BLTP3A, BLTP3B, BLTP3B-DT, BLVRA, BLVRB, BMAL1, BMAL2,
BMERB1, BMF, BMI1, BMP1, BMP2, BMP2K, BMP2K-DT, BMP3, BMP4, BMP5, BMP6, BMP7, BMP8A, BMP8B, BMPER, BMPR1A, BMPR1B, BMPR2, BMS1, BMS1P4, BMS1P4-AGAP5, BNC1, BNC2, BNC2-AS1, BNIP1,
BNIP2, BNIP3, BNIP3L, BOC, BOD1, BOD1L1, BOK, BOLA1, BOLA3, BOLA3-DT, BOLL, BOP1, BORA, BORCS5, BORCS7, BORCS8, BPHL, BPI, BPNT1, BPNT2, BPTF, BRAF, BRAP, BRAT1, BRCA1,
BRCA2, BRCC3, BRD1, BRD10, BRD2, BRD3, BRD3OS, BRD4, BRD7, BRD7P5, BRD8, BRD9, BRDT, BRF1, BRF2, BRI3, BRI3BP, BRINP2, BRINP3, BRINP3-DT, BRIP1, BRIX1, BRK1, BRME1, BRMS1,
BRMS1L, BROX, BRPF1, BRPF3, BRSK1, BRSK2, BRWD1, BRWD3, BSCL2, BSDC1, BSG, BSN, BSN-DT, BST1, BSX, BTBD1, BTBD10, BTBD19, BTBD2, BTBD3, BTBD6, BTBD7, BTBD8, BTBD9, BTC,
BTD, BTF3, BTF3L4, BTG1, BTG2, BTG2-DT, BTG3, BTG4, BTN2A1, BTN2A2, BTN2A3P, BTNL12P, BTNL9, BTRC, BUB1, BUB1B, BUB3, BUD13, BUD13-DT, BUD23, BUD31, BX072579.1, BX255925.1, BX284668.6, BX323046.1,
BX539320.1, BYSL, BZW1, BZW1-AS1, BZW2, C10orf143, C10orf53, C10orf67, C10orf67-AS1, C10orf71, C10orf88, C10orf88B, C10orf95-AS1, C11orf24, C11orf58, C11orf65, C11orf68, C11orf71, C11orf86, C11orf91, C11orf96, C11orf98, C12orf42, C12orf43, C12orf56,
C12orf57, C12orf60, C12orf75, C12orf76, C14orf119, C14orf132, C14orf180, C14orf39, C14orf93, C15orf40, C15orf61, C15orf62, C16orf46, C16orf54, C16orf86, C16orf95, C16orf95-DT, C17orf100, C17orf107, C17orf113, C17orf114, C17orf58, C17orf67, C17orf75, C18orf32,
C18orf54, C19orf12, C19orf25, C19orf33, C19orf38, C19orf44, C19orf47, C19orf48P, C19orf53, C19orf73, C19orf81, C19orf84, C19orf85, C1D, C1GALT1, C1GALT1C1, C1GALT1C1L, C1orf122, C1orf146, C1orf159, C1orf167, C1orf174, C1orf198, C1orf21, C1orf21-DT,
C1orf216, C1orf220, C1orf35, C1orf50, C1orf52, C1orf53, C1orf56, C1orf74, C1orf87, C1orf94, C1QBP, C1QL1, C1QL3, C1QL4, C1QTNF1, C1QTNF12, C1QTNF2, C1QTNF4, C1QTNF5, C1QTNF6, C1QTNF8, C1QTNF9B, C1RL, C1RL-AS1, C1S,
C2, C20orf144, C20orf204, C20orf96, C21orf58, C21orf91, C22orf15, C22orf23, C22orf39, C22orf46P, C2CD2, C2CD2L, C2CD3, C2CD4A, C2CD4B, C2CD4C, C2CD5, C2orf15, C2orf42, C2orf68, C2orf72, C2orf76, C2orf92, C3, C3orf18,
C3orf38, C3orf52, C3orf62, C3orf70, C3orf80, C3orf86P, C4orf33, C4orf36, C4orf46, C4orf50, C5orf15, C5orf22, C5orf24, C5orf34, C5orf47, C5orf52, C5orf63, C6orf120, C6orf132, C6orf136, C6orf141, C6orf47, C6orf52, C6orf58, C6orf62,
C7orf25, C7orf57, C8G, C8orf33, C8orf34, C8orf34-AS1, C8orf44, C8orf48, C8orf58, C8orf76, C8orf82, C8orf88, C9, C9orf163, C9orf40, C9orf43, C9orf50, C9orf72, C9orf78, C9orf85, CA10, CA11, CA12, CA13, CA2

Factor: KDM2B (lysine demethylase 2B)
